# ZNF436 (zinc finger protein 436)

Organism: Homo sapiens
Source: ChEA3, ARCHS4 co-expression library
Content: the 300 genes whose expression follows the factor's most closely across public RNA-seq samples

Co-expressed genes (300):
OR2T6, KRT18P13, CCKAR, OACYLP, QKI, CDH2, TRIB2, DCLK2, MAP2, SCARB2, NREP, KIF1B, TCF12, TUBA1A, ADAM9, FAM168A, TUBB2B, PTN, TNC, PFN2, ARHGAP21, ROBO1, SCRN1, KIDINS220, CHST3,
ADAMTS3, PJA2, SEPTIN2, RBFOX2, NDFIP1, TRIM2, CORO2B, LAMA4, FNBP1L, SEMA6D, RUFY3, NWD2, LIFR, BMPR2, GRIA1, DCHS1, SPTAN1, ITGAV, PKIA, DDR1, CRMP1, MAGED1, TUBB3, MAP4, DCLK1,
PTPRS, GTF2I, ATP2B4, SEPTIN11, ST8SIA2, APC, DPYSL5, SLC1A3, MPDZ, LAMB2, PTGFRN, ANK2, DPYSL3, SPARC, DST, PRXL2A, TTC3, CTNNA1, EFNB2, CEP170, ATP9A, CAMSAP2, EIF4G2, APP, TBX2,
EFCAB8, SPTBN1, TEAD1, MRC2, GNG2, LHFPL6, SORBS1, TMEM47, IGFBP2, MAGED4B, WDR47, ADGRL3, SGCB, SYT11, ANGPTL2, PLXNA4, ITGA7, PTPRZ1, SORT1, SPAG9, PTPRG, CDC42EP4, PAFAH1B1, GPM6B, DYNC1H1,
FAM168B, NCKAP1, ZNF704, GNG12, DOCK1, LAMC1, WDFY3, COL3A1, ANKRD50, CAPRIN1, EPHA3, PIK3R3, UBE2H, CHL1, NRCAM, LAMA2, AP2B1, COL1A2, SERINC1, GPC1, PRKAR1A, FAT4, DHX40, ARHGEF12, CLASP2,
PJA1, PANK3, TANC1, PNMA1, MACF1, ARHGAP35, IGSF3, PALM2AKAP2, NES, GPAM, CADM4, FZD4, PLEKHG1, PTPN21, FHL1, ADAMTS15, TIMP2, CLCN3, CTNNB1, KLHDC8A, FZD3, POU3F3, LPL, FEZ1, KDM5B,
DDR2, VIM, CTNND1, ZNF664, PCDHGB7, COL4A2, WLS, LRP1, XPR1, SERF2, ASAP3, RAP2A, MAGED4, FSTL1, PTPRM, CLASP1, DYNC1I2, CLTC, GPR158, CACNA2D1, ZNF608, RTN3, NFE2L1, ABI2, DCTN4,
CLIC4, CDH11, TSPAN11, PALMD, DYNC1LI2, CD300LD, NOTCH2, TUBB2A, TCF4, TMTC2, GRIK3, AMOTL1, CYBRD1, GTF2IP4, PEG10, MEGF8, ZNF532, AOC3, TRIO, ARHGAP5, HMGCS1, PTPRD, JAG1, CDC42BPB, CDK14,
SEPTIN3, SACS, BLCAP, SASH1, GUCY1A2, ADD1, NYNRIN, TLN2, NTRK2, SPIN1, CCNG2, AFF4, MLLT11, ARMCX3, PLXNA2, MAGED2, EXOC6B, PCDHB2, CDON, ETV1, MEGF10, SCD, IL6ST, BPNT2, PTPN13,
CDC50A, PRRX1, APRT, CAMSAP1, FAT3, PRR13, CANX, ATP5MG, YWHAG, GSTA4, ZCCHC24, GPD1, ANTXR1, GDI1, GAB1, TCAF1, DKK3, MARCKS, PDZRN3, KIFAP3, CTNNA2, SEMA3C, PNMA2, RTL6, TP53BP1,
FEM1B, PRRC2B, NFIX, VAMP8, MCC, LANCL1, PCDHGC3, MLC1, ZIC1, FABP7, SELENON, ZMYND11, PSD3, RPL39L, ENAH, GSK3B, VPS13D, ATAT1, B2M, TMEM258, PDGFRB, PCDHGB6, COL4A5, NMTRS-TGA3-1, IGHD1-1,
IGHD1-14, IGHD1-20, IGHD1-26, IGHD1-7, IGHD1OR15-1A, IGHD1OR15-1B, IGHD2-21, IGHD4-11, IGHD4-17, IGHD4-23, IGHD4-4, IGHD4OR15-4A, IGHD4OR15-4B, IGHD5-12, IGHD5-18, IGHD5-24, IGHD5-5, IGHD5OR15-5A, IGHD5OR15-5B, IGHD6-13, IGHD6-19, IGHD6-25, IGHD6-6, IGHD7-27, IGHVIII-22-2
